# ZEB1 (zinc finger E-box binding homeobox 1) (part 5 of 6)

Organism: Homo sapiens
Source: GTRD 20.06
Method: at least one ChIP-seq meta-cluster of the factor in the promoter, -1000 to +100 bp from the transcription start site

Bound genes, continued:
OTUB2 SMYD5 MIPEPP3 KCNC4 ZNF230-DT SMIM5 HSPB2-C11orf52 IRF4 ENSG00000250222 DEK PDCL3 PNISR ETNPPL LGI3 TPM4 WDR93 SCAMP1 CCDC146 MCCC1 FAM86FP MBNL1 RPS27 ZNF260 KCNH7 CCS
MEIOB PLEKHA6 TXNDC9 S100A11 UBE2C IPO8 ENSG00000273272 SYTL3 LINC02875 CCDC7 ENSG00000224616 PHYHD1 ENSG00000260565 ENSG00000268858 ULK4 RBX1 ENSG00000214243 TMA16 CNOT1 LMLN ATP10A-DT MAPDA ENSG00000261553 ALDH3A2 DMTN
MIR1227 PDGFA ENSG00000259577 ENSG00000241888 GNB1L FBXL12 AKAP1 TFF1 DDX3X CALB1 SELENBP1 FAM227A ENSG00000268892 TBC1D20 ENSG00000255400 RALGAPA2 SPO11 ATXN1 MIPOL1 TOB1 ATF1 AP001372.3 MIR7974 ARHGDIA DGLUCY
AC069213.1 TPGS1 GJB3 NEK4 BMERB1 LOC105370024 MAIP1 LOC124904154 DDX41 WNT10B EPB41L4B ENSG00000239911 GULP1 AP3S1 AC114489.1 LINC01503 AP005329.3 ZNF317P1 EFHC1 CNTN2 RNFT2 TMEM60 AL357314.1 ENSG00000225046 JADE1
PER1 FBXO15 UBE3D OS9 GRIN2C LPCAT3 PYGO2 RNU12 AC005837.4 MISP3 NHLH1 GPD1 HS1BP3 HDGFL2 GLUD1P3 ABHD10 ENSG00000279879 EOLA1 C1RL-AS1 RN7SKP80 ENSG00000158169 ATP2A3 RPL17-C18orf32 ENSG00000257355 ZBP1
ENSG00000274605 CMAHP RNU1-38P AC015845.2 ENSG00000243822 COL1A1 AL353708.1 AC135050.3 ENSG00000221990 AC008906.2 AL008718.2 ADSS1 ENSG00000227742 FBRSL1 ARMCX4 POLR1H ENSG00000269519 AC245060.5 TRCR1 HSPA5 AC027288.1 SUGT1P4-STRA6LP-CCDC180 B3GNT7 DLG3 AC012065.1
ADPRS PET100 MIF KLHL25 BMF RNU6-188P ENSG00000251405 RBMX LOC107985126 OIP5 ENSG00000258955 LAMC1 AC005606.2 MBD3 ENSG00000236677 NT5C3A HBG1 ENSG00000266575 DPY19L3-DT BEX3 ZNF552 H2AJ TRAPPC2 SLC39A12-AS1 ENSG00000281311
TENM3 ADA NAT1 MUSK TMEM272 ENSG00000255377 TRIM45 ENSG00000278901 THAP4 RNA5SP269 AC078880.2 CXCL8 AL160286.3 FGF14-IT1 ENSG00000267852 PIGC SYT12 ADGRL1 LOC105378482 CSF1 MIR924 XIAP LY86 ENSG00000224829 SLC1A5
ENSG00000249996 DHDDS VPS39 RNU6-626P TCEANC2 LOC101928450 HACE1 KCNK12 BPIFA1 POLR1E PTGER4 ZNF77 VAMP2 ZNF576 ENTPD6 RNVU1-6 TNFAIP3 FAM24B ARF4 SREBF1 CIMAP1B CCDC121 ZNF460 HMGCLL1 PRPF39
RECQL5 EDC3 CDK1 APBB2 ENSG00000231113 DSP HOXC11 AC007993.2 METTL17 BPGM ENSG00000212127 AC011601.1 SPECC1 SURF1 ENSG00000251431 NCDN REV1 BMP6 C2orf92 TRAPPC14 SGCB LOC124900561 KANK1-AS1 PPP1R15B IL1RN
SCAP MSH5-SAPCD1 AC079942.1 NCAM2 F3 NUSAP1 CTR9 ENSG00000262001 TCF7L1 AC246785.3 CTDSP1 AC100793.2 CACNB4 SFRP4 ENSG00000144455 LOC127814295 ARMCX5-GPRASP2 AK5 SIN3A RNF217 CSNK1G3 CDC45 ENSG00000148362 ERF ZNF160
PRORP ENSG00000151067 PPP3CA-DT ENSG00000259784 ENSG00000245059 CITED1 ENSG00000273734 TCOF1 ENSG00000248121 AC068724.1 CFAP210 SNORA24 SEC24B ENTPD8 IFT57 ENSG00000255139 SNX21 ZNF426 PTGES NRAS MRPS36P3 ENSG00000229046 SPOCK1 TTC27 AL590714.1
MIR3622B GBP4 AC109471.1 SH3BP2 FBXW8 HNRNPL COBLL1 ENSG00000280331 ENSG00000258130 ACSL3 ENSG00000282501 CDK8 CEBPB CA5B NQO1 RAB10 SPC25 SNRPB POU5F1B ENSG00000279336 OTOP3 LOC105373496 RC3H1-DT ENSG00000255533 ENSG00000230310
CPOX MIIP ENSG00000278986 SYCE2 AP001160.2 ZNF649-AS1 SNX18 TTC3 NUCB2 ANKRD37 EEF1GP3 EFCAB6 BRINP2 MPND AL512274.1 KYAT3 STK32C AL356488.2 RFWD3 ETFB AP003680.1 INTS10 SSR1 ENSG00000230385 VCL
TMX3 TLCD2 ENSG00000282852 TPX2 CHILL1 TMEM17 TRIM60P16 LYRM2 ZBTB35 ITPR1 GPR137B PICK1 PRTFDC1 CFAP206 HEATR5A FBXO48 CCDC88C ENSG00000261348 ENSG00000275198 LINC00460 CARMIL1 ENSG00000279320 GSR PSMD3 TMCO4
SHQ1 AC006026.3 SCNN1D EXOSC5 SESN1 TRIM16L AL158835.2 AC079766.1 AL360013.2 SPIN3 NDFIP2 ERICH6 ENSG00000255145 LINC01553 DDX31 RPS27AP6 ENSG00000266933 ENSG00000279753 KHDRBS1 CSRP1 ATP6V1C2 CRACD ZDHHC4 AC074286.1 MYL12A
ENSG00000227468 AC008667.4 LRRC40 CDS1 CEP126 ENSG00000278962 LINC03023 AC005332.1 FBXO33 TMEM25 ABCA2 TNRC6C CCPG1 GATB SPINK2 CCNQ MKLN1-AS LRRC8A ALG8 EPPK1 LOC124900220 ASCC2 RNU6-205P ENSG00000188002 CD109
DIS3L ENSG00000274075 STRAP ENSG00000253721 STK17B AC026785.3 ZNF70 ADTRP LINC01600 AC018558.1 FKBP8 ZC3H3 AP000282.1 PARK7 MICA LRFN2 SAPCD2 ENSG00000213790 GFI1 ZNF573 ENSG00000230731 HNRNPH1 FBXO8 ENSG00000253688 LOC107986749
DENND4C YAF2 H4C6 SNRPA1 CABYR OSBPL10 ENSG00000254010 P4HB EDIL3-DT ITFG1 AP003031.1 BROX ZNF418 MRPL19 THOC7 CABP1-DT HPS1 OSMR SMAP2 NDUFAF7 TRMT10C ABHD14A-ACY1 TTC12-DT SNX11 HIVEP3
EGR1 THBS4 C6orf58 MIR942 ATP5PB ENSG00000271991 TMEM260 COMMD6 ARL13A CEP170B CA1 SMARCAD1-DT DDIT3 AL513314.1 MIR5688 AURKA ENSG00000279840 LINC00494 MYBL2 INPPL1 ENSG00000227110 AL592161.1 CLYBL FOXRED1 IGLV3-21
EEIG1 AC091588.2 MIF4GD LRP5L CALY MAST3 ENSG00000283635 AC024575.1 MPG EGLN2 GTPBP8 RNASEH1-DT FLVCR1 TFCP2 MTCH2P2 EGLN3 LINC01108 MIR3621 PTPN7 CYP7A1 MFGE8 NAA10 ENSG00000258493 NOC4L ZNF551
AP1G2 RASGEF1B BICRA-AS2 HIBADH PLPBP RN7SL160P AP5Z1 SLC22A5 GCNT2 ENSG00000244619 HEIH OARD1 SFSWAP SLC2A1 ENSG00000272679 NTRAS VANGL1 RN7SL832P SCO1 STAR AKTIP APOE SOCS4 PDCD7 BMAL2
PTPN23-DT ENSG00000234692 LOC124902108 GATA2 PPIAP68 C9orf78 ENSG00000264148 CABP7-DT CEP19 AC083900.1 TAP1 ENSG00000275294 GPR155 IRF9 FOCAD DDX17 DPYSL5 LINC01144 UBE3A NCAPH2 HERC3 PTGES2-DT RN7SL838P TAL1 NIPSNAP2
ZNF555 CARD10 B3GNT4 ACTG1P19 SLC71A1 LNCMB1 RAB20 ENSG00000227543 CLINT1 TYMS BX322557.1 CENPH AC090630.1 MIR4505 GIHCG PA2G4 SLC16A5 PROCA1 PPP2R3A COMMD5 AC036222.1 HMGCS1 RBM14 SUMF2 BZW1
GPR137 TBC1D12 IRF8 GAS5 PLAC8L1 DACH1 TMEM126B TSPAN19 TM6SF1 GDPGP1 BEND6 PARAIL CDKAL1 PDLIM3 CACNA1D ENSG00000182057 AC007823.1 CYBA AL157871.5 WDR43 LINC00173 CD70 CPEB3 CABP7 ENSG00000105793
SH3D19 IL17A ATP2B1 AP000640.1 MIR4289 SLCO5A1 ENSG00000253395 RAF1 DENND2C AL359081.1 KLC2 CCZ1B SCFD2 RPL18A GUSBP2 ENSG00000253893 KPNA1 CPNE2 ENSG00000233483 SMAGP ENSG00000272789 NCAPD3 FIBP RPL32 LINC03014
MRS2 AFF4-DT AC117383.1 SRRD ENSG00000223508 ENKUR JAK3 RMND5B FNDC1-AS1 ENSG00000187534 CCDC15 TDG SOX12 CCDC122 RAPGEF6 ZNF436 CCNB1IP1 JUN CDC42BPB YARS1 SFXN2 ADK AP005482.2 LUARIS TMEM183AP5
THUMPD3-AS1 HIVEP1 PHLDB2 ARMC12 BCAS4 LOC124904242 SPACA5 CPT1B RBM12 HMSD KDF1 GPSM2 RPL7 ENSG00000254275 MRPS23 AC073316.1 ALG1 ENSG00000259923 NME5 MARCHF5 CYP4F11 CYP26B1 PRR18 NPHP3 DDX20
AL158055.1 CCDC18 TMC8 AMPH AC137590.2 ENSG00000254310 VRK1 ENSG00000253390 GNA11 MTDH ENSG00000255270 RNPS1 SENP1 TNS3 TP53BP1 SEPTIN8 LLGL1 ZNF26 TOGARAM1 GMPR ASXL2 LOC124900539 ID3 AC090791.1 RNU6-592P
CLASP2 RHPN1 RN7SKP9 SLC24A1 ENSG00000203709 SLITRK3 LINC01224 DLG1 PLBD1-AS2 ENSG00000229086 ENSG00000279372 ENSG00000280032 SP4 LTB4R ENSG00000248493 ENSG00000259953 AC022034.3 GFPT2 ENSG00000176222 RXYLT1 POLD3 MALRD1 POGZ PALS2 ADRB1
GNG8 CHMP7 LINC02321 DCAF8 CCNL2 SNRNP70 NHSL1 ZNF528-AS1 PNRC1 NUP188 TMEM274P RN7SL178P AKAP5 ENSG00000247844 STRADA NOTCH1 SUSD3 SLC19A1 FBXW2 MIR548AC STC1 RFX6 EGFLAM-AS5 ENSG00000249071 PIP5K1C
GLRX2 ANAPC15 ENSG00000259799 SFI1 AC006076.1 ENSG00000279446 PFDN4 GORASP1 TUBG1 APCDD1L-DT HGFAC UTP18 RIOX1 C2CD2L ENSG00000272273 TNPO3 PRDM1 VASH1 ADAMTS14 COPS6 DBR1 ENSG00000275772 MAVS GEMIN5 TAF11
TMEM219 MIR153-1 GPC6 PIGZ CCDC86 MIER1 SACK1E ABHD16A FBXO6 L2HGDH MIF4GD-DT AC117834.1 ISCA1 ZHX2 PSMA3 LINC02502 CLEC17A AP001330.4 CD79A AC087388.1 EHBP1 OLFML2B NFAT5 SNRPD2 ENTPD1
SKIC3 KIAA1549 ENSG00000246250 SH3BP4 MUC1 SCHIP1 BRAF AL031848.2 AC008676.1 ENSG00000253549 DNAJC8 ST18 ENSG00000225760 GNPDA1 MTARC1 PKD1-AS1 MT-TY LRPAP1 ENSG00000225422 CZIB-DT AC006449.6 PPP2R5D H2AZ2-DT RNA5SP283 MT-CO3
IFT74 SH2D3C G3BP2 ADAMTS9-AS2 ST8SIA4 CDKL3 PPP3CC CLTB FOXA2 ENSG00000234168 ENSG00000279227 AC021733.2 GSDMA RPP14 ENSG00000258665 ABCB6 AC051619.8 ZFP62 ENSG00000225806 BRIX1 ADGRF5 MIR5087 ENSG00000267827 ENSG00000283451 SNHG18
RPS5P5 C11orf52 TANC2 LINC00520 SMYD4 DORIP1 AC022431.1 ENSG00000232999 ENSG00000273047 COX7B2 SPTAN1 AL353771.1 ENSG00000240875 AC074050.2 CRIP1 AQP4-AS1 CATSPERG NDEL1 DCAF12 ANKRD13D NOL4 UBASH3B SLC25A19 DNAAF3 KIF18B
DEPDC5 MAPK8IP1 CHMP1A KCNV1 KLHL7 ZNF747 MIR3661 AC104389.5 HM13 ACAA1 RAD51AP1 DGKI EPS15 SLC30A1 THRIL ANKS1B KITLG ENSG00000252200 CSGALNACT1 Z97192.1 PUS10 AKR1C3 HIPK2 PRMT9 ENSG00000215483
YBX2 PIGPP4 NEDD8 CEBPZOS STAT5B AC027307.1 ENSG00000230832 PRMT2 EEF1AKMT1 AP005137.2 FBXL13 CLUL1 LRRC8E VEGFC NPRL2 ENSG00000257497 FRYL TMEM178B INPP5E ELOA-AS1 CXXC1 KCTD3 SURF2 HMGN3-AS1 WDR82
AC027801.1 SH2D7 VTRNA1-2 ZNF143-AS1 LGALS8-AS1 CNNM4 DAPP1 PHKB ENSG00000226912 ABHD18 NHP2 AL357500.1 GTPBP3 CDCA2 ZNF579 AC104985.2 GABRA6 CHKB MIR1258 AC037450.1 ZFP36L2 P4HA2 ALOX12 C19orf53 AL139424.1
TTK H2AC8 TMEM150A LINC02363 HNF4G KLRF2 ATAD5 PDE4B USP35 TSEN15 EMID1 TROAP CCR3 SREBF2 PALB2 RPL17P32 POMT2 TAFA1 ENSG00000276206 ESS2 ATP7A TSLIG1 H2AC11 ENSG00000271949 GPC1
ENSG00000277986 CDRT8 ENSG00000264300 ENSG00000239539 NR1I2 AC004917.1 AC126696.1 TMEM229B MYO9B SCLY DHDH DOK7 HS3ST5 SYNJ2 PKD2L2 HERC4 HOXB8 ATM LAMB2 RABEPK LRRC59 TLDC2 AGR2 G6PC3 YEATS4
TRIM61 ENSG00000188365 ENSG00000244627 ENSG00000239969 LINC00964 ZNF592 APOLD1 ENSG00000256164 LUCAT1 ENSG00000234281 PDS5B PTDSS1 NEXN-AS1 ENSG00000243810 GRIP1 UTP6 RNU6-572P NBDY LOC124904048 RPL27P10 NRXN1-DT DGCR6L TSEN54 HK2 OR10A4
IPO9-AS1 AOC4P ENSG00000277502 DNER KLHL32 C1orf159 BIRC3 RND1 NEMF TMEM123 ATG7 FRG1HP ROM1 ENSG00000280233 VPS16 ANKLE2 SYTL2 AC016027.1 MKRN1 SP140 HIF1A-AS3 ZNF284 RN7SL356P EEF1B2 CXCR4
NALCN TMEM259 DIAPH1-AS1 EWSAT1 RNPEPL1 ACAD8 GSKIP AC005759.1 AC008763.1 RAD54L INS ZNF652 MCRS1 TNS2-AS1 MIR30A ARV1 ENSG00000260274 DDX25 DNAJB6 CAMK2B PPAN LBHD1 DYRK1B SLC37A2 RNU4ATAC18P
CCDC14 RBMS3-AS2 ENSG00000271680 CXCL3 AHCTF1 EXT2 TAF1A-AS1 SAP30L-AS1 CLK1 LATS2 HAUS5 TPGS2 LAMA5 LFNG OR2B11 AL008638.1 CDK10 CTBP1-DT ENSG00000239408 RPL6 OSBPL1A RUVBL2 FGF11 AC124276.1 THBS1
AL691403.2 GALNT12 ANKS6 MANBAL MIR4489 PEX3 NSUN7 UBL7 MIR4458HG ZNF8-ERVK3-1 CFAP95 SPESP1 PANX2 ENSG00000259409 NECTIN4 TARBP2 FCHO2 RN7SKP52 POLR2H TENT5C RBBP5 SHISAL2A NICN1 RPL13AP17 TSTD1
MYRF TSLIG3B EIF3A OBSL1 ENSG00000234961 ENSG00000177822 TBC1D13 CCSAP ANKH MRPL43 LINC00857 SHF TBX6 ENSG00000236867 ENSG00000233684 ABLIM3 PPP2R1B TRIM16 LSM4 ENSG00000205794 ZBED8L TIMP1 ANXA3 ABHD17C GLTP
TEX15 SLC38A5 ENSG00000244361 TRAM2-AS1 ENSG00000249540 ENSG00000261485 DIXDC1 AL713965.1 ENSG00000258285 ENSG00000159216 SLC27A6 SSR2 ENSG00000264668 CHDH AC005912.2 BNIP3 MIR4531 BCKDHB RNF208 LINC02410 CDH22 CEACAM1 FAM47E-STBD1 ABCD1 DDX52
AL353801.3 MYL6B-AS1 HAPLN2 CAND1 TUBA1C PPP1R13B-DT NDUFB10P2 CHRDL2 CHD1 ADRA2C ENSG00000196951 MICAL3 ENSG00000245910 DTNBP1 MYCL DCXR-DT ENSG00000251680 ART4 MYL10 CDCA4 DZANK1 IRGQ LINC02106 ENSG00000233333 TMED2
AC016907.2 LINC03143 ENSG00000283263 COPS2 ENSG00000249485 RNU6-1039P HAVCR2 ENSG00000280152 PLAA MIR2052 VPS25 H2BC16P USP24P1 SFTA1P CPLX2 SHISA8 WDR3 ABCC10 AC015912.3 ZNF189 SUSD1 IGLVV-66 SIX2 FGF18 OR51B6
SEL1L TBC1D4 LOC101929460 STIP1 PPP2R5A ENSG00000224167 AC021016.3 STAM FAM86DP SGK2 NADK2 PLOD2 UQCRC2 GMFB LRRFIP1 ROPN1L TRBJ2-2 CFAP36 ZNF687 GABPA AP003174.1 TSPAN4 ITGB6 VTRNA1-1 XPOTP1
LIMD1 CCL3-AS1 AC034223.1 ZNF28 PAGR1 MIR7973-1 KCNIP4 AL359551.1 ZNF274 NDUFA12 RNASEH1 Z99774.1 SMIM32 LINC00365 MAN2C1 KCNK1 RABL3 SCARNA13 ENSG00000250516 ULBP2 LRCH3 GORASP2 EIF2AK1 AC008507.2 RBM11
ZC4H2 ZNF780B ZNF180 MIR6821 ENSG00000257384 PTGS1 ENSG00000225935 PIWIL2 RPLP0 MIR4669 NR2C2 ZNF783 EML4-AS1 ENSG00000197099 HEATR6 TET2 AP000350.5 H4C12 ULK3 NREP CBX3 ENSG00000253258 UPK1B AC106795.3 FAM177B
GNPAT LOC124901619 RN7SL337P ENSG00000249345 PI16 SAG ERLIN2 AC135507.1 POU6F2 NABP2 EML2 HES5 RNU6-307P PRKCG ERI1 UBE2D3 MED23 ENSG00000224647 RPS16 SPRYD3 TBPL1 RNU6-1329P TM7SF2 CFAP298 LIG4
LUC7L SP5 CNOT2 CLIC4 UCKL1 PTTG1 CDK4 EPM2AIP1 ENSG00000280010 RNA5SP233 RBM25 ENSG00000260498 TRIM69 LNPEP RPS3A ENSG00000256627 SPSB1 EXOSC2 SPTSSB COX5B AP003419.2 DGCR2 TAOK2 TAF6 AC092119.3
ZNF384 ZNF571 HCN3 PRANCR MOV10 ENSG00000269533 ARK2N BORCS7 ENSG00000250432 ZNF772 HNRNPLL GRIN2D MGST2 MPZL1 CUTALP ENSG00000270761 TMEM134 FUT5 NAALAD2 RAB5C LONP1 ENSG00000275372 DUSP4 TOR1AIP2 ENSG00000183308
SCAMP1-AS1 FER1L6-AS2 TNFRSF10A-DT C6orf141 GTF2A1 ENSG00000228242 RASAL2 AC104961.1 TIFA AC103987.2 SCRIB MVB12A TMEM63A ATXN1L CRYM PRKAB1 ENSG00000283265 UNC5CL RNA5SP418 RALYL MPHOSPH10 ENSG00000233008 MIR4323 C1orf210 PPM1J
PLAAT4 PRPSAP1 ATP5PF SLC19A3 BOD1L1 SMR3B GTF2IRD1 OSBP2 CROCCP3 GOLGB1 ENSG00000230658 TMC1 ENSG00000265818 DHCR7-DT PMP22 ZNF696 DR1 PDLIM2 AC063979.2 ENSG00000234076 PEX5L ZNF74 TCHP TMEM205 SOX5
MVD RNF25 NCAPG2 FBXW7 RIC8B WDFY1 GPR55 DCAF17 RAET1L ENSG00000258474 JKAMP LINC02777 FAM32A HYOU1 CENPO PTGER2 UHRF2 S1PR1 CCL26 RNU6-1109P CPNE8 SLC38A6 DNAJC1 EEF1A1P8 NADSYN1
ENSG00000181355 ASCC3 POLR2B AC112907.1 FAM21EP ENSG00000247199 MAGEF1 APOOL IRF2-DT APEX1 KLKP1 ADAMTS12 ZNF195 AP002770.1 ENSG00000253552 IGSF9 CTNNA1-AS1 CLN6 FKBP15 BORCS8 SYPL2 DOLPP1 CETN3-AS1 ENPP4 SELPLG
AC108134.2 ZNRF3 STMN1 ENSG00000231916 FBXO44 MARK1 MIR3147 CMC4 FBXW11 AL137856.1 ZNF414 ID2 MAPKAPK5 HEY1 MRPS27 ESR2 ENSG00000243243 IVNS1ABP ARVCF ENSG00000255443 ENTPD4 POLQ KCNJ5 DPPA3P9 GCLC
PUM3 GYG1 RALGDS SENP8 LINC02288 SYNJ1 SCIN AP001442.1 ZNF233 NCF4 EPHX3 NLRP2 APLF ANO7 TSNAX-DISC1 AC019349.1 DHCR24 ILDR1 TRIM58 TRBV30 TMEM70 DAB2IP TRPV2 LINC01619 GKAP1
LAP3 MAP6D1 DCAF4 ANAPC4 ZNF607 BZW1-AS1 GSE1 SFR1 LINC02724 DCAF11 MXRA8 MT2A UPP2 ENSG00000234476 SWSAP1 RNVU1-32 FRMPD4 HELZ ZNF814 FOS ENSG00000255568 MIR6853 CADM2 SMG7-AS1 MIR4500
MRPS21 SEC14L2 HIPK1-AS1 GASK1B DSTYK AL645939.4 ENSG00000260664 GPR152 AF129075.2 FAM131B-AS2 ENSG00000237637 IL7R ENSG00000225880 SEMA6A-AS2 BZW2 ENSG00000250247 EIF2A TMPO SIPA1L1-AS1 CMTM8 CELP AC004825.2 GPX8 KDM5A PARP12
UCHL5 ARL14EP LINC02868 MET RCHY1 MEF2C SMYD3 HLA-C TMEM131L TIAL1 ZBTB48 PIK3C3 NHLRC2 PATZ1 ENSG00000280178 ENSG00000233766 GYPC AC027237.4 RTN4RL1 JPH2 KANK2 AC112220.2 ZNF850 ACTG1 LINC02897
SKIC8 RPL35AP17 LOC124901405 NAT9 SLIT2 FAM3A TMEM217 PHF19 MAPKAP1 ENSG00000238123 ZNF71 CEP43 GATA3-AS1 MRPS28 CYP24A1 ERAP1 ENSG00000261582 MYOZ3 USP37 ENSG00000259115 MAT1A SCAF4 ZDHHC17 IL13RA1 FAM114A2
AC007655.1 LOC124904642 LAD1 ENSG00000259080 ARMC3 FDX2 MRPL21 ASGR1 TLCD3A S100A10 CENPK CENATAC TATDN3 ELFN2 GOLM2 TPRG1L MED19 ZRANB2-DT CBLL1 NCF2 LNP1 SLC66A2 RIMS3 PTGFRN PCDHGA9
IL20RA MRPS17 PHF23 CHRNA5 PITPNA TSPAN17 TMEM235 P2RY1 UQCC4 ZDHHC1 ENSG00000223475 CAPN14 KLC4 OCIAD2 CD36 ENSG00000274259 ITPKC CIC USF2 FKBP11 RNU6-91P MT-TG TBC1D9 AL139099.1 PANX1
HCG9 AC112236.2 PAPPA2 CNGA1 CALR3 COLCA1 RNU6-646P DDHD1 ICMT GRK4 CSF3 ENSG00000248050 HYAL2 TRMT1L AC018653.3 RPL39L ANKRD11 PELP1-DT NACA4P CNPY2 THRB CDKL1 AC122688.2 ENSG00000226683 MTCP1
ENSG00000248996 RDH14 MT-RNR2 METTL9 ILRUN LINC02026 ENSG00000278513 SEPTIN1 UBE4A ASH1L LINC00616 DYNLT4 STMN3 HOXA10-AS MC3R CLIP2 AC020917.2 AC118658.1 ENSG00000272195 BAALC ENSG00000248807 RPL17 RNVU1-3 SOS1 SLC2A3
LINC03040 PLBD1 ENSG00000229386 NUTM1 AC002456.1 RNA5SP485 FHDC1 AP1AR IFT70A TOB2 AC026691.1 PSMA1 ZNF383 PRKD3 SPICE1 SERPINB6 VPS13A-AS1 FSCN1 GIN1 P3H2 PCSK6-AS1 LHX6 ENSG00000253720 PSMA3-AS1 ENSG00000256028
C10orf95 TCIRG1 ZKSCAN4 MT-TL2 ICA1 MAP4K3 ZCCHC9 MTF1 ACTN1-DT SEMA3F WDR97 DDX60 ETFDH SCAI TMEM191A ENSG00000266906 CCNDBP1 GMEB1 ENO4 TMEM18 ENSG00000258957 ENSG00000279631 RPS20P28 ENSG00000261431 NAXD-AS1
U4 ENSG00000254483 ZNF818P LSP1 ENSG00000254271 UBR2 RPL27P12 CDC73 TESK1 COX11 FANCL RNU6-1 PPM1M LIX1L-AS1 KIF26A AC096920.1 DIO2 FARSB NIF3L1 CCDC70 SESN2 YAE1-DT OLFML3 TTC23L-AS1 MRPL36
COPS4 SFMBT2 AC010327.5 ARHGEF16 PNN INTS1 ALPL ZNFX1 TTC23L ICAM3 ENSG00000213620 SELENOH PPP1R7 TMEM144 ENSG00000271671 UGCG OLFML2A AP004609.1 ENSG00000275827 ENSG00000219491 SNHG29 ETV7 ENSG00000270412 MTCO1P49 PNOC
SNX14 IGF2BP3 INSM1 MIR4638 ENSG00000273812 RING1 AL139412.1 SELENOOLP CACYBP EPHA2 DAB1-AS1 DOCK4 TMEM161B-DT B4GAT1 RIC8A WASHC5 AL353708.3 SLC35G1 AC007405.3 ENSG00000165121 ARHGAP40 PEF1 TTC39A MIR33A LINC00656
KPNA7 LINC00847 PPP6R3 ENSG00000233557 ZNF283 PHF14 LINC01115 STRADB HHIP UGDH ZNF540 PEX26 ENSG00000228015 AC048341.2 ELF3 CERS6 ENSG00000256825 PIK3CD-AS2 TOMM6 COL9A2 AXDND1 ENSG00000246263 AC092143.2 AC117386.2 RABGAP1L-DT
GFUS ZNF215 CAVIN1 TMX2-CTNND1 ALG6 BTN2A1 DUSP19 AC009133.4 ENSG00000252139 AL136982.7 CNTN4 ZNF511-PRAP1 CCDC78 ENSG00000259171 NPC1 TNFRSF13C AL157888.1 ENSG00000282804 WDR77 AC244453.2 AC009269.3 RAB3B RUNDC3B KCNK13 DNMT3A
CYP1B1 OSBPL5 ACVR2B RNF170 JAG1 ENSG00000250190 DANT2 ENSG00000235280 CCDC148 GTF3C6 VWA5A TFRC CRABP2 CRELD2 FOSL2 RNA5SP309 TTC23 RO60 DVL1 BTRC LINC00664 SPIDR ANTKMT CD52 CADPS2
EXOC5 SYF2 CCDC80 WNT9B ELOVL4 AL139021.1 AGPAT2 ENSG00000251291 SPPL2B MYCBP2-AS1 AL645924.1 TRANK1 FAM221B BPIFC PRICKLE3 PGAM1P11 LINC01962 ENSG00000279283 ENSG00000249960 ENSG00000270177 ORC3 ZNF860 CPA4 TMEM200A TMEM128
EPOR MRPS10P2 FKBP7 ENSG00000248772 ZNF833P RNU7-1 RNU1-31P GUCA2A GAPDH COX14 AL132642.1 ENSG00000241985 TAF4 TRIM7 RNF2 HLA-DMA ANXA11 LHX4 PPM1A LOC124900235 MIR6876 CLMN Z93930.3 CHIC2 WWP2
SETD6 SGTA MRPL32 RRAS RNU6-1013P MT-TV ARHGEF18 EFCAB14-AS1 GINS4 AL391834.2 AP1G1 ZNF292 NCBP2 SOX6 ENSG00000272931 IFI16 AC010542.4 AP004609.3 PGM2L1 ZFTRAF1 ENSG00000253429 ENSG00000270149 SDAD1P1 MIR4767 GOLGA4-AS1
SYNJ2BP-COX16 EEF1AKMT3 GABARAPL1 CRYBG2 MIR933 THUMPD3 SMIM23 OTUD4 FJX1 MIR5704 CNGA4 CYB561D1 PAPOLG TRBJ1-5 MCAT ENTREP2 ZNF48 TXNIP DIAPH3 SNAPIN APOL3 MIA2-AS1 COXFA4 DGKG ZNF829
SLC22A17 ENSG00000234680 CRLF3 PARP9 PTRH1 SNORD84 CES4A ZNF419 AC019254.1 RNU6ATAC3P TCEANC GPR162 ZNF500 NECTIN3 ZNRF1 TTC5 MIR3199-2 CD2AP CCN5 MRPL24 TMUB1 ENSG00000231881 AC128709.1 VPS26A ENSG00000111780
ENSG00000272057 TMT1B ENSG00000227910 AL158152.2 FAN1 AL080276.2 SMURF2 TUBG2 ST6GAL2 MARCHF7 GNPNAT1 OSR2 DCTN5 LLPH-DT ENSG00000233639 RNU6-559P ENSG00000272911 ST3GAL3 MIR6762 MAP3K1 ATOH8 ENSG00000229282 SMC2 CCDC6 ENSG00000259349
GPR85 TTC6 EVC MOGAT1 PMVK MOSPD2 TAPBPL CEP72 RBAK SCYL1 IKBKB ENSG00000281571 CKS2 TMEM184A MAP1LC3B ZNF775 SPRED1 SLC9A8 NDUFB2-AS1 ENSG00000250914 ESD SELENOM SMAD4 TBC1D1 ENSG00000250546
TMEM164 ENSG00000260285 ECH1 ZNF721 HID1 ENSG00000261227 CHCHD4 YBX3 DNAJC4 ENSG00000279833 ADAM8 LPIN3 HK1 NDFIP1 ZFTA UBQLN1 ENSG00000253553 KCNH3 ACTR1B LUZP2 ACTL10 ENSG00000279601 HDGF AC004528.1 GPR17
LOC100420790 SHCBP1 PHLDB1 RIPK1 SDHAP2 CYB5R4 LOC124900291 GTF3A AL136172.1 LLPH MTIF3 AC110011.1 TMED10 TRIM44 AC018926.2 AP006623.1 ADHFE1 CNTN6 MT-TC ATP6V1F PSD3 PPFIA1 SEPHS1 OSBPL9 FABP5P3
TUBA1B IGF1R GSS IGFBP5 KY GCA AC008280.3 NRN1L GARIN5A SLC35A2 TPD52L1 MTA3 TNK1 ARMC9 TOMM40L H2BC13 LINC00330 PRDM4 HOXB6 GTF2IP12 AP5B1 SHMT1 ENSG00000264058 TTYH1 TPRKB
AC009486.1 ACY3 NALF2 LYPLA2 LYRM1 IPO11 ENSG00000268186 AC022730.3 ANXA4 COMMD1 ENSG00000178636 ZFHX3-AS1 LINC02722 TMEM51-AS1 RPL23AP77 ENSG00000203321 MIR4783 SH3BGR CAPRIN2 FSAF1 MIR661 LAMP1 STK33 FANCI GPANK1
MATR3 CDC14B RMI1 ENSG00000282897 HESX1 SLC51A TPCN1 GNRHR2 LOC124900192 TSPAN31 AC012313.7 RNU6-381P MOSMO LINC01664 SCLT1 KYAT1 BLNK MIR3684 DNPH1 TTC19 FBP1 ENSG00000069712 MIR1-1HG NEU1 ENSG00000270024
CCDC91 MTCO3P12 SETMAR ENSG00000269476 SLC33A1 TMEM147-AS1 CCT3 NUFIP1 KCNT1 PDIK1L ENSG00000173366 YPEL3-DT GALK2 ZNF142 MPDU1 DNAJC25 FXYD7 TFE3 EAF1 SPNS3 MDM2 AK9 NECAB1 ARHGAP26 ENSG00000278892
PLEKHM3 MYL12-AS1 RARB PPIL6 HTR4 TSPAN15 GNPTG TUFM KTI12 SFMBT1 XKR7 ENSG00000227725 ENSG00000255507 LPCAT4 FZD4-DT MGC16275 ENSG00000224667 SPATA2L BCAR3 ZMYND15 DNAH17 LIMK2 PURG MAP4 PCED1B
LRRC2-AS1 MIR3678 NAP1L1 FAM13C ZNF615 PSPC1 ENSG00000225506 ZNF510 AC022007.1 SSUH2 GRHL3 GET3 IQCB1 FUT3 MBL1P SEL1L3 NXF4 LENG9 OSGIN1 AP001595.1 RHEBL1 SRCIN1 ATXN7L2 CREB3 ENSG00000273299
ENSG00000277290 ENSG00000224436 FANCA SLC10A7 AC074032.1 SF3B3 EHHADH C3orf49 ENSG00000279306 EML4 MXD1 ANXA9 LOLI1 MTHFSD CLN3 ZNF662 ERICH6-AS1 AC105206.1 SLC25A30 TMEM38B GNB5 PIGT PDF ENSG00000279992 ZNF219
ENSG00000259059 LHFPL4 ECD SSH3 AL645941.1 FAM120A ZNF227 ADGRA2 YTHDC2 NUP93-DT HMGXB3 KCNC3 CNKSR1 CYREN EXOC6 C8orf58 TRA2A MCOLN2 KCNJ3 POLRMT P4HTM BCAP29 DECR1 DVL3 ATP8A2
FSIP2 NUDT1 PSPH NBAS KANSL1-AS1 SYNE1-AS1 ENSG00000203414 TMEM14B ENSG00000248993 CLDN1 ARPC4-TTLL3 POMZP3 LGALSL ZNF34 SELENOT ENSG00000279354 MPV17L2 SEC24A RRP7BP DIS3 LMAN2 ENSG00000279369 MIR4674 MIR3147HG RPS6KA5
ENSG00000214815 SATB2 ENSG00000278934 COLEC11 LOC101927769 C2CD4C POMP COPS5 CORO7-PAM16 C8orf44 MED17 ENSG00000214439 ENSG00000231648 HNRNPH2 DLAT GIPC1 ENSG00000248235 SNHG32 CEP135 HUNK ENSG00000269307 OMA1 HDAC11 NINL ENSG00000242849
ABHD12 MAP3K3 PASK GLUD1P2 WDR47 TOR4A MOB2 ATP6V1B1-AS1 MIR567 CCDC92B HSH2D H2BC26 LINC00536 ENSG00000273129 ADAM15 CATSPER4 ADPRHL1 ACTR8 TMEM185B PLK4 PGGHG RNU7-113P EFNA1 TRIM11 PEX1
AC093627.7 MROH8 TTLL6 KRT18 TJP3 LOC100286962 ENSG00000254014 ENSG00000220804 RN7SKP190 TPD52L2 SAP18 ENSG00000273784 MKNK2 GPCPD1 ROGDI IDUA ZNF630 CENPT KCTD14 PPP2R3B CERCAM KALRN ENSG00000236269 ENSG00000255339 AC127024.2
ENSG00000255236 HAUS4 NIPSNAP3B AMPD3 PPA2 HDDC2 ENSG00000217897 CD2BP2 LINC02831 AC011455.1 TCEAL3 PIGK RNF135 AC051619.7 RASIP1 ENSG00000186676 PXDN MED14 TLR6 ENSG00000269588 SLC25A3 ENSG00000257512 ENSG00000280326 APIP KMT2C
MESD AC005736.2 TNFRSF1B ZNF775-AS1 ENSG00000218574 FOCAD-AS1 ENSG00000260342 MRPL20-AS1 DDI2 TMEM14C TEDC1 AL049648.1 FAM222A-AS1 ZFYVE19 RNU6-681P ENSG00000260000 MIR1915HG TEKT3 CHMP2A ENSG00000237797 DTL AKT3 MT-TT ASB1 ENSG00000279774
DNAI3 MTHFD2 U2AF2 MIRLET7IHG ZDHHC3 ORAI2 CHN1 POU2AF1 SETBP1 GFI1B KIF13B LRRC57 ENSG00000230641 GCC1 RPL21P58 ENSG00000240535 ENSG00000214041 ELAPOR1 KIR3DP1 WWC2 SLC35E1 FBXO34-AS1 TPRA1 PLOD3 MT-TE
DPYSL4 U62631.1 SLC15A4 SAMD3 RASAL1 R3HCC1L TMC4 ENSG00000263917 MLF2 YY1 UNCX C2orf69 SLC12A7 CADM1 ETV6 ATP5IF1 ACP6 MANEA-DT RIPOR2 LIMS2 KRT19P2 EXOSC1 SACK1A MTSS2 TSFM
ELMO3 ENSG00000254182 TEX55 ACAD10 AL133343.1 KCNQ5 ENSG00000262587 STEEP1 PTPN4 G2E3 CTSC SLC39A11 TMSB10 PFKFB4 SLC7A1 RNY3 SLC9A5 BLM ENSG00000188850 CMC2 LINC00229 ACAD11 CTNND1 LOC124904613 JADE2
LOC100422441 ENSG00000251604 DYNC2H1 ZNF397 LOC105376060 SLC39A14 AC079313.2 FAM151B-DT CASP6 MMP25 KPNB1-DT ENSG00000251675 BAG5 NLRC5 LINC01607 MALAT1 KDM1A AIMP2 IGSF9B ERCC6 ENSG00000259700 KLHL20 KLHL8 TNS1 BATF
DPH7 FAM174B RN7SL3 EBLN3P SIPA1L3 RN7SL753P IP6K1 RNF224 TMEM65 UBE2I IGLC1 PRDM16-DT RUFY3 RHBDD2 NOCT ENSG00000234261 AKT2 PCLAF BBS2 AADACL3 HADHB ARTN RNF149 GPR34 CUL5
WIPF2 ZNF627 ENSG00000234336 KIF22 ENSG00000158747 ENSG00000233858 AL583722.1 AL031432.3 SERGEF AL160291.1 TMPO-AS1 BCL2L11 ING1 PARP15 C9 HS6ST3 RPP25 NADK ENSG00000235010 CLPP TSACC MIS12 SEPTIN7P9 SCN9A SNX1
ABT1 PLPP5 AC100832.2 AC004706.1 PINX1 OGDHL ATP8B1 LOC124900339 AC116025.2 POGLUT3 C1orf105 ESF1 MYPOP FMO5 AFF3 AL392172.1 RPL5P22 AL121890.3 MT1E MTSS1 MS4A14 PRTN3 ENSG00000278026 KLF4 CD24
MAGOHB UVRAG ARFGEF3 SH3TC2-DT WNT1 GALNT9 RHEX TEX10 TBC1D10C CYB5R5 GTF2H3 PTPA CALCR RNU6-502P DIS3L-AS1 ANKRA2 DLL4 NDUFV1-DT USE1 SLIT1-AS1 TRAPPC2L RBMS3 C3orf18 AP2B1 CNTRL
REXO5 TMEM41B ENSG00000259867 AC027449.1 GSK3B-DT WDR62 ENSG00000228703 PIK3IP1 GALNT8 MINDY3 ENSG00000261886 MIR5091 KIAA1958 AL161640.1 KICS2 ATG16L1 AL512380.2 ASTL AC125613.1 MRPL55 TRBJ2-1 EIF3J-DT FTO ZNF624 CISD1
TNFRSF10B-AS1 AMDHD1 RIPK3 CCN2 RNU6-1262P AC008686.1 SEMA6A ATP5PD FHIP1A-DT THBS3 FAM111A-DT TRAPPC13 ING5 RN7SL587P PELP1 PBDC1 ZFP1 PAK4 SUSD6 FANCD2 RNVU1-15 PTPRQ CPN2 TMEM201 RNF223
AC022726.2 CARNMT1 ENSG00000231441 RNU6-1067P ENSG00000260101 SERPINI1 AL358781.1 DYNC2LI1 CHAC2 RPP21 EIF4ENIF1 ENSG00000279409 FCHSD1 CLUH SLC25A12 ENSG00000267265 ENSG00000276109 POU2F3 RFTN1 MPC2 TMEM95 CIDEA LINC02453 DNAL1 TAPT1-AS1
STK36 SNW1 PRR15L HSP90AB1 SLC9D1 TTC28 RN7SL209P AL353622.2 ZNF501 KBTBD6 FRS2 SNRNP27 TMC6 AF107885.2 ZEB1 ENSG00000270332 ENSG00000270084 UBE2D4 VIM ENSG00000255448 AL109614.1 FBXO22 ZNF587B TRUB1 ZBED11
SHC2 CFAP161 MAD2L1 AC013451.2 PPM1D RHEB AL513412.1 RAP2C FEM1B ATP13A3 MAPK1 TIPIN SNTG1 AHCY TEX36-AS1 HDAC3 ANXA6 L3MBTL1 HNRNPD DIS3L2 IGFBP7-AS1 WT1 PPIP5K2 KLHDC2 ENSG00000272647
PIK3C2B BRDT ZBTB44 PRKG2 LINC02205 NUDT16-DT UBXN2B LNX2 ENSG00000269549 SEPSECS ENSG00000279363 TDH CMKLR2 ENSG00000238266 KLF10 ERGIC1 ANKRD52 FABP6 BTBD10 FAM41C TNXB EFNB3 ZNF333 GBP5 SHISA4
RGS22 ZNF799 LNX1-AS2 GCN1 CASP10 NT5DC1 PACSIN3 CGAS C4orf33 PGAM2 AC080078.1 TSPAN33 LINC01686 TMEM82 RDH10-AS1 ZBTB3 SEC14L4 ENSG00000251537 AL118558.3 KLHL42 MTMR9 LRRK2 VPS13D GPRC5A ZDHHC9
MTF2 ENSG00000249209 AL449423.1 ENSG00000283234 ZNF572 RFC5 PROCR MIR633 ENSG00000255254 TEX26-AS2 TPR SLC2A4 ORMDL3 AGFG2 TRAPPC12 ENSG00000272762 ENSG00000229694 RGS12 NPC2 BEND3 CREG1 PARP2 OVOL3 POPDC1 TIMMDC1
PLEKHF2 LINC01276 AL161729.2 NUCB1 NLRP3 AL133551.1 CRYZ GPATCH2 ATP6V0CP3 APOL2 ISM1 CCDC183 EOGT SLU7 USP32 PTGES3L-AARSD1 FAM135B RTBDN LOC124904411 ABCG2 SF3B6 H2BC6 LINC00922 STX12 PTGR1
EGR2 DGKD AC017104.3 ENSG00000185168 CDK7 UGP2 CRYBG1 LINC01289 HOMEZ DONSON MANCR MPPED1 RPP40 AL354892.1 POLR1B LRRC1 C6orf89 KCTD16 PTPN5 RPL34 AC068675.1 ENSG00000271538 LYPLAL1 IL21 GPRC5B
PRRT3-AS1 PAN2 ADGRF1 TMEM53 PTPN23 HADHA PLA2G4E-AS1 OXSM ENSG00000217557 ABLIM2 USP31 PARP16 TNFSF14 MGA GPRC5C AGTR1 PRELID3BP5 ZNF267 MLEC RIGI ENSG00000244286 EFR3A ENSG00000174840 ENSG00000258082 RN7SL382P
TAFA2 JPT1 AC132872.2 TRMT44 TFIP11 ENSG00000258446 AL160408.2 AC108472.1 SHFL ESPN LINC02652 EDRF1-DT AATBC ENSG00000246889 CD274 RN7SL346P AL139286.2 AC087164.1 GLTC1 FADD MOV10L1 SCOC OSGEP HLF NNT
